Gene set: MP_ABNORMAL_ACUTE_INFLAMMATION
Species: Mus musculus
Database: MSigDB 2026.2.Mm, Mammalian Phenotype Ontology
Description: aberrant early and often transient reaction of the microcirculation, characterized by movement of fluid and leukocytes from the blood into extravascular tissues; initiated by injury, infection, or local immune response
Exact source: MP:0002498

Members (348):
Abraxas2, Acss2, Adamts18, Adora2b, Adora3, Ahr, Akip1, Akna, Akr1c21, Alox5, Alox5ap, Anxa5, Apba3, Apcs, Apoe, Arel1, Arhgap25, Arrb2, Ash1l, Atf2, B4galt1, Bcr, Bdkrb1, Bid, Birc3,
Brcc3, Btk, C1qtnf4, C1qtnf6, C3ar1, C9, Casp12, Casp4, Cav1, Cckbr, Ccl17, Ccl2, Ccl3, Ccl5, Ccr1, Ccr2, Ccr4, Ccr5, Ccr6, Ccr7, Ccrl2, Cd14, Cd1d1, Cd207, Cd209b,
Cd276, Cd28, Cd300lf, Cd40, Cd44, Cd74, Cd81, Cd83, Cd96, Cebpb, Cfh, Cfhr1, Cftr, Cish, Clec4d, Clec4e, Clic4, Cmklr1, Cpa3, Cpn1, Creb3l3, Ctla4, Cxcl10, Cxcl5, Cybb,
Cysltr1, Cysltr2, Cyth2, Dusp1, Dusp10, Dusp11, Ecm1, Ednrb, Eef1a2, Eif2ak2, Enpp2, Enpp3, Ephb6, Exph5, F11r, F2, F2r, F2rl1, F3, Fas, Fbn1, Fcer1a, Fcer1g, Fcer2a, Fcgr1,
Fcgr2b, Fcgr3, Fes, Flg, Fos, Foxp3, Fpr2, Fut7, Fyn, Gab2, Gadd45g, Gca, Gcnt1, Gfi1, Ggt5, Gna11, Gpa33, Gpr108, Gpr34, H2-DMa, Hmgxb4, Hnrnpd, Hpgds, Hpse, Hspa12a,
Icam1, Ido1, Ido2, Ifi204, Ifi35, Ifng, Ifngr1, Ifngr2, Ighg1, Ighm, Ikbkg, Ikzf3, Il10, Il12a, Il12b, Il13, Il13ra2, Il15, Il17a, Il17f, Il18, Il1b, Il1r1, Il1rn, Il20,
Il20rb, Il21r, Il22, Il25, Il27, Il3, Il33, Il34, Il4ra, Il6st, Irak2, Irak3, Irak4, Itgal, Itgb2, Jund, Kcnj8, Kit, Klk5, Lacc1, Laptm5, Lat2, Lbp, Lcn10, Lep,
Lepr, Lgals2, Lgals3bp, Lif, Lilrb4a, Litaf, Lpar2, Lta, Lta4h, Ltb4r1, Ltb4r2, Ltc4s, Ly96, Map3k8, Mapkapk2, Marchf2, Mcemp1, Mefv, Mertk, Metrnl, Mfsd2b, Mif, Milr1, Mir146, Mir149,
Mir21a, Mir223, Mme, Mmp19, Mmp25, Mmp3, Mmp9, Mrs2, Ms4a2, Ms4a6d, Mst1r, Mvk, Naaa, Ncf1, Ncoa3, Nectin4, Nfe2l2, Nfkbib, Nfkbid, Nlrc3, Nlrp10, Nlrp12, Nlrp3, Nlrx1, Nmi,
Nod2, Nos2, Nox4, Npy1r, Nr1h3, Nr4a1, Nsmaf, Ntan1, Orai1, Ormdl3, Otc, Otud1, Parg, Parp1, Pcsk1, Peli1, Pgf, Pias1, Pilra, Pip5k1b, Pla2g2d, Pla2g3, Pla2g4a, Pla2g5, Pla2r1,
Plpp6, Ppara, Ppia, Ppm1a, Prkcd, Procr, Prss3b, Ptafr, Ptgdr, Ptgdr2, Ptgds, Ptger1, Ptger3, Ptger4, Ptges, Ptges2, Ptgir, Ptgs1, Ptgs2, Ptk2b, Ptprc, Pycard, Rab26, Rab44, Rag2,
Rcan1, Relb, Rgs13, Rgs3, Rhbdd1, Rhoh, S100a9, S1pr3, Sbsn, Sectm1a, Sele, Sell, Selp, Sema4a, Serpina6, Serpinb3a, Serpine1, Sh3yl1, Sigirr, Slc2a6, Slc37a2, Slpi, Smpdl3b, Sod3, Sphk1,
Spp1, Srxn1, Sstr4, Stard7, Stat1, Stat3, Stat6, Stim1, Stip1, Stxbp2, Suv39h1, Tbk1, Tbxa2r, Terf2ip, Tgm2, Thbd, Tia1, Ticam1, Tlr4, Tmem106a, Tnf, Tnfaip8l2, Tnfrsf1a, Tnfrsf4, Tnfsf4,
Tradd, Trafd1, Trem2, Treml1, Trim8, Trip10, Trpa1, Trpm4, Trpm7, Trpv1, Tsc22d3, Tslp, Ttc39aos1, Tyrobp, U90926, Ube2n, Usp18, Vamp8, Vipr2, Vwf, Zc3h12a, Zdhhc11, Zdhhc12
